GO term: mitotic cell cycle phase transition
Species: Saccharomyces cerevisiae S288C
Database: Gene Ontology annotations
Description: The cell cycle process by which a cell commits to entering the next mitotic cell cycle phase.
Identifier: GO:0044772
Parent terms: is a cell cycle phase transition; is a mitotic cell cycle process
Child terms with annotated genes: G1/S transition of mitotic cell cycle (63); G2/M transition of mitotic cell cycle (43); metaphase/anaphase transition of mitotic cell cycle (3); exit from mitosis (11)
Aspect: biological process
Evidence codes: IBA biological aspect of ancestor; IEA electronic annotation

Genes annotated directly (1):
- CKS1 (cyclin-dependent protein kinase regulatory subunit CKS1): involved in, IBA

Genes annotated directly: involved in, IEA (7):
CLB3, CLB6, CLB5, CLB4, CLN3, CLB2, CLB1

Further genes annotated to more specific terms (89):
- CTR9 (Ctr9p)
- CIP1 (Cip1p)
- VHS1 (putative serine/threonine protein kinase VHS1)
- YHP1 (Yhp1p)
- PAF1 (Paf1p)
- NRM1 (Nrm1p)
- PCL1 (Pcl1p)
- MOB1 (Mob1p)
- CDC10 (septin CDC10)
- RAD51 (recombinase RAD51)
- HIR3 (Hir3p)
- STB1 (Stb1p)
- FKH1 (forkhead family transcription factor FKH1)
- CLN1 (cyclin CLN1)
- CDC28 (cyclin-dependent serine/threonine-protein kinase CDC28)
- GIN4 (protein kinase GIN4)
- NDD1 (Ndd1p)
- PPH21 (phosphoprotein phosphatase 2A catalytic subunit PPH21)
- SWI5 (DNA-binding transcription factor SWI5)
- SIT4 (type 2A-related serine/threonine-protein phosphatase SIT4)
- HOS3 (histone deacetylase)
- RRD1 (peptidylprolyl isomerase RRD1)
- KIN3 (serine/threonine protein kinase KIN3)
- ACE2 (DNA-binding transcription factor ACE2)
- SFH1 (Sfh1p)
- MCD1 (kleisin alpha)
- RPD3 (histone deacetylase RPD3)
- PCL9 (Pcl9p)
- CDC4 (SCF ubiquitin ligase complex subunit CDC4)
- MET30 (ubiquitin-binding SDF ubiquitin ligase complex subunit MET30)
- SRL3 (DNA-binding protein SRL3)
- BCK2 (Bck2p)
- ULP1 (SUMO protease ULP1)
- SWE1 (tyrosine protein kinase SWE1)
- PPH22 (phosphoprotein phosphatase 2A catalytic subunit PPH22)
- CDC34 (SCF E2 ubiquitin-protein ligase catalytic subunit CDC34)
- MCM1 (transcription factor MCM1)
- CDC5 (polo kinase CDC5)
- PIN4 (Pin4p)
- SAP190 (Sap190p)
- SWI6 (transcriptional regulator SWI6)
- MSA1 (Msa1p)
- YOX1 (Yox1p)
- MIH1 (putative tyrosine protein phosphatase MIH1)
- YRB1 (Ran GTPase-binding protein YRB1)
- SKS1 (putative serine/threonine protein kinase SKS1)
- KCC4 (serine/threonine protein kinase)
- CDC53 (cullin CDC53)
- MBP1 (transcription factor MBP1)
- DBF20 (serine/threonine-protein kinase DBF20)
- SAP4 (Sap4p)
- HRT1 (SCF ubiquitin ligase complex subunit HRT1)
- HTL1 (Htl1p)
- KSP1 (putative serine/threonine protein kinase KSP1)
- SCM3 (Scm3p)
- APC1 (anaphase promoting complex subunit 1)
- PTK1 (putative serine/threonine protein kinase PTK1)
- SWI4 (SBF complex DNA-binding subunit SWI4)
- YAR1 (Yar1p)
- MSA2 (Msa2p)
- SIN3 (transcriptional regulator SIN3)
- SPT6 (chromatin-remodeling histone chaperone SPT6)
- RME1 (Rme1p)
- DBF2 (serine/threonine-protein kinase DBF2)
- CLN2 (cyclin CLN2)
- KAP104 (Kap104p)
- CAK1 (cyclin-dependent protein kinase-activating kinase CAK1)
- SIC1 (cyclin-dependent protein serine/threonine kinase inhibiting protein SIC1)
- KDX1 (putative protein kinase KDX1)
- SAT4 (serine/threonine protein kinase SAT4)
- PTK2 (protein kinase PTK2)
- SAP185 (Sap185p)
- FKH2 (forkhead family transcription factor FKH2)
- GRR1 (SCF ubiquitin ligase complex subunit GRR1)
- SMC3 (cohesin subunit SMC3)
- HPC2 (Hpc2p)
- APC2 (anaphase promoting complex subunit 2)
- ZPR1 (zinc finger-containing protein ZPR1)
- XBP1 (Xbp1p)
- WHI5 (transcriptional repressor WHI5)
- PHO85 (cyclin-dependent serine/threonine-protein kinase PHO85)
- SAP155 (Sap155p)
- SKP1 (SCF ubiquitin ligase subunit SKP1)
- SFI1 (Sfi1p)
- CDC6 (AAA family ATPase CDC6)
- HSL7 (protein arginine N-methyltransferase)
- HSL1 (protein kinase HSL1)
- CDC27 (anaphase promoting complex subunit CDC27)
- SHS1 (septin SHS1)
